Organism: Homo sapiens
Source: TFLink, small- and large-scale evidence (part 3 of 4)

Targets, continued:
FGFR1OP2, NIBAN2, CFAP20DC, PTCD1, GCAT, NENF, MED25, RNASEH2B, APBB1IP, ACYP1, NDUFS7, FZD7, SERBP1, CHST5, SMIM10L2B, NOP2, OR11H4, MRPL1, APOO, ECE1, PLK3, STOML2, VPS53, VAV1, THBS1,
ZNF226, STIMATE-MUSTN1, POMGNT1, AP2A1, SMKR1, RIOX2, HAO2, VPS16, PAFAH1B1, TMEM143, LRMDA, GAS2L3, NPM3, C5AR1, PDF, WNT1, MYH10, ICAM4, LTAP1, CAD, BIRC2, MTF2, NF2, DNAJC3, TRPC1,
GATC, SLC5A11, RPL22L1, ASL, PPM1B, GLB1, RBM23, PRPF4, LMAN2, PARP14, TMEM132E, RAB44, GGT7, PPIG, DUSP6, NIP7, GCNT1, SHLD2, SEMA3E, SETD2, ZFP91, HDGFL2, SLC36A3, EHBP1, PARD6B,
HID1, MAP3K9, CPSF6, PCED1A, TMEM131L, UBE2B, H1-2, PLCXD1, SAR1A, TMEM232, SLC31A1, MRPL12, TMEM203, HAUS4, ISLR, RRAD, C1RL, ADGRV1, ADAM22, PSMD5, WDR91, AKIP1, ENKD1, PRSS12, GOLIM4,
ANKRD45, LDLRAP1, IPPK, RNF225, ZNF598, FAM13B, UPF3A, PLTP, POLR3G, INCENP, ARAP1, SRSF3, ATOX1, ACADS, LMO7DN, PIGC, SUGCT, PSME3IP1, NPW, TOR2A, PMFBP1, CD4, ZCCHC24, TMEM223, CARD16,
BBOF1, ADAMTSL4, SSB, CCDC102A, FAHD1, DDOST, CDK5RAP2, WIPI1, TRAPPC12, CCNB3, SPRING, RHOG, CDC26, KCTD13, NDUFV3, SYN1, FBXO15, SULT6B1, DHDH, RPL17-C18orf32, TMEM222, ZNF296, HS3ST2, UNC50, KLK15,
ZNF451, HOOK2, EZH1, QSOX1, PPP1CA, SLC2A3, ZNF691, HOXA6, TOR1B, KLHL7, ARL8B, TMEM229B, POLDIP3, ANKLE1, CNOT1, NDFIP2, BTG2, DENND6A, TTC23, LRRC7, NUBP2, CHMP6, PLIN3, ERGIC3, FAM13A,
BTG3, CARTPT, ZNF789, HAUS6, LRRC71, ARHGEF37, IL32, PCGF6, KRTAP23-1, LEMD3, ZFYVE9, NHLRC3, BAIAP2, CLTCL1, GIP, ESRP2, ATP2C1, NCK2, CDK14, MTR, IGHV1-3, ARFGEF2, KIF26A, ARHGDIG, SRSF10,
SYT7, SLAMF7, ACO1, CCDC30, ARID2, ELAC1, FBXO43, AP4M1, DGCR8, ROR1, GEMIN6, SRRM5, TMSB10, SLC46A3, REV3L, TMEM126A, PLA2G15, SLC26A6, C2orf15, MRPL2, PSMD13, PEAK3, TCF7L2, ST8SIA4, ALG1,
FECH, ARF1, ITPK1, FAABTP, OR13J1, P2RY10, PDZRN3, RIMS3, TOP6BL, COPS8, CD99, EIF4EBP3, OR5K1, TMEM8B, SDHA, SPRED1, AP3M1, NDUFS6, ZNF827, MED24, CD164, AHNAK, IER5L, IGLV9-49, C18orf63,
HAUS2, PHACTR1, MBLAC2, GPATCH8, GRWD1, OR13C3, ZNF573, DYNC2I1, COL11A2, FBXL5, APPL1, ATXN10, EPOP, HLCS, RTKN2, KMT5C, TEX26, ZNF551, ZFP64, SEC63, PDE8A, DCAF16, CD7, MYBL1, SORD,
GNPTG, PDIA4, MOK, LRRC1, WEE1, ELP3, FAM131A, TFRC, FAM124A, DDX28, FKBP10, MKKS, SPAG7, C8orf88, FOXO6, UBE3C, UGT1A4, LRRC73, CUL3, ENPP5, LEMD2, ITSN1, ISCA2, MRPS14, CYP4V2,
SCYL1, TMEM131, CFAP96, DAG1, MOB3C, CD40, IFIH1, RPL37A, PPFIBP2, ADAMTS16, ALKBH2, UBXN6, CENPP, FYRD1, SRA1, FIBCD1, AACS, BSX, FSTL1, RHOT1, LYPLA2, NR2E3, HSPA4, ILDR2, RNF130,
MRPL19, SOCS7, HSPA2, DMAC2L, NRDC, LOC114841037, GEN1, PLCL2, PIGB, ZNF624, BRF1, MYF5, AFF4, TOB2, EPDR1, FCRLB, MTHFR, SLC25A26, HILPDA, AP4B1, RAB3GAP1, ZBTB2, TRAPPC3, AGA, SOX9,
SLC25A16, TRAV2, MAML3, RPL38, EFNB3, IRF1, ALG2, ANKRD2, SHC3, OGDH, HACD2, MGAT5, LOXL2, LMBR1L, METAP1D, CATSPERD, ARG2, CBX6, SLC67A2, HMMR, PHF23, DPH3, VWA8, GJA4, SOCS4,
CREB3L4, PSMB1, ELAVL3, KIF26B, NDST2, TRAJ38, CNPY2, CCDC141, ZRSR2, CDC16, YWHAE, IRS2, ZNF287, CACTIN, CBFB, POP1, GPC1, MTX3, TBC1D31, EMID1, TRIM54, BLCAP, RNF121, LIMA1, CYREN,
AGPAT5, HEY1, MRPL37, VPREB3, BSCL2, LRRC8B, SC5D, G6PC3, FEM1A, CHML, AMOT, FOXA3, MTFR2, GPATCH2L, HADH, SAAL1, UTS2B, ATP13A2, STAT2, KBTBD2, ZBED11, CFAP206, VPS13A, CADM2, MB21D2,
SPP1, FBXO39, SMIM15, AIFM1, ANGEL2, ATF3, NKAIN4, DDN, KANTR, TMEM40, ZFP62, DFFA, NPPC, ASPDH, KASH5, ATP6V0A2, WDR43, REPS1, TSACC, CLYBL, CRAT, ARHGAP25, THAP1, UCHL3, MAPKAPK2,
SYT4, ZNF235, TMEM97, TICRR, TIMM50, YWHAH, TMEM68, MFSD12, GGA3, AIP, CDR2L, CHKB-CPT1B, SEC24C, TACSTD2, RIPK1, ZNF665, NFYB, DCPH1, MPC1, SEPHS2, TRIP12, UACA, RHOC, SYNJ2BP, SAV1,
PEX5, CD300LB, WDR5B, AIRIM, FOXO3, MAP2K2, TMX2, CEBPZOS, HCAR1, LSM14B, PCSK2, PRR11, FAHD2A, RPL11, BLK, IGLV3-22, MTMR4, GSK3B, SUCNR1, RNF14, WIPF2, CACNA2D4, CRHBP, ALG9, RFC5,
RPL3L, MELK, NDUFB3, NAXD, TRAV5, MMAA, ASF1B, CCDC124, DHRSX, RAD51, GMCL1, RARS2, ITM2C, CNTNAP1, PLAG1, DIS3L2, ZNF689, CIAO2A, PARP4, RPL27, FKBP3, TRIM66, PSMC1, RNF31, POLR2L,
QKI, SETD4, FAU, CYB5B, TMEM50B, SEMA5A, ATP5F1A, H2BC9, MYL11, MYL4, ZNF891, ZNF574, CRAMP1, FCGRT, TRMT1, ULK2, IGHV3-21, SLC38A10, CISD1, C1orf122, CARD10, TIMP1, CCDC12, SMS, CD200,
ZHX3, TRIB2, MRGBP, SPATA33, STXBP4, PM20D2, ZNF654, EXD1, NFRKB, HIGD2B, UBAC1, C1QC, ITGB6, SPACA9, PDCD1LG2, TSC22D4, TLCD2, SOWAHC, TADA3, UNC119, PRR34, RPRD1A, RCHY1, IARS2, CISD3,
LNX1, KISS1R, AVEN, BRAP, H2AC14, RPF2, GIMAP7, FAM43A, HSPH1, MATR3, FASTK, CCDC57, SLK, GTF3A, PRMT9, PIK3CD, FBXL8, HECW1, NEK8, TMED4, GSAP, REEP2, ZNF276, CLDN25, HCFC1R1,
TTC17, STXBP2, LMNB2, CR2, GPR139, ING1, XPNPEP1, C12orf42, PTCRA, MANEAL, PUM2, HEATR6, ADARB1, COX4I2, SAYSD1, CORO1A, IGLV1-51, B4GALT4, GPR37L1, PTPRCAP, SF3B5, ATP5F1B, SERINC4, INTS9, HDAC7,
CEP192, SUOX, ZNF383, IL4I1, STIM2, MCRS1, RGL1, FITM1, PSMD6, RACK1, FKBPL, SUPT6H, ELP6, SMARCD2, PMEL, TMEM219, ZNF540, ISCU, SPIRE2, ACSBG2, MED15, MELTF, ZNF366, ORC3, NR4A2,
PGM3, ITGB7, TMEM230, SEPTIN2, CDC23, CROT, CEP43, TMEM92, UVRAG, EFHB, KLHL25, GTF3C4, RNF145, IKBKB, STARD6, ABITRAM, GOLPH3L, SLC43A3, EXOSC5, MAP2, CREBL2, ESAM, GSTP1, JHY, AP2B1,
AQP6, ABHD4, LYPD5, TRAV23DV6, ZNF334, EAF2, NADK, NDUFAF5, CCDC93, C11orf40, CCPG1, FIRRM, LMNB1, CDC42EP4, ZNF445, ANXA3, SP1, CELF1, SIGLEC11, DDX17, NT5C1A, DOP1B, CASP8, IFITM2, CCL17,
LRRC4, MYO16, KANSL2, UBE2C, RIOK1, RCBTB1, NCR2, ST3GAL3, CDK8, LYPLAL1, AOAH, ANKRD7, ZNF570, RHBDD3, PFKFB3, LNX2, PLPP6, XRCC6, GBP1, NTAQ1, KIF1B, ERMAP, AKAP17A, INAFM1, PROSER1,
HCFC1, KPNA1, APLF, ALKBH4, LYRM2, DGKI, NSD3, PLEKHB2, ZKSCAN4, NTS, LCMT1, FAM24B, PPP4R3B, MBTPS2, IL2RB, PDHA1, MYEOV, MAMSTR, ATRIP, POLR2G, RBM4B, CD74, OGDHL, ANP32E, LASP1,
RPL39L, C10orf62, ZNF823, DYNC1LI1, CAPS2, ANKRD23, PPP2R2D, MEOX1, CYRIA, PRRT3, ANKHD1, MYLIP, SNU13, PPDPF, UBXN11, IGLV7-46, PGS1, ZNF100, TRIM24, ACTR6, UBA7, NAPEPLD, BUB1, SLC71A3P, FAM120AOS,
LARP4, SF3A3, FANCM, ZNF780A, ATG16L2, WTAP, DFFB, CDC6, DXO, PYGO1, KIRREL3, PTGES3L, CACNB3, NIN, PPP6R1, SLC23A2, PNPLA6, KDM7A, C12orf43, PCDHGB1, TMEM167B, GDF9, HOOK3, SLC7A6OS, EIF1,
BCCIP, PAPSS2, PDS5B, EDRF1, PAICS, INTS7, MPLKIP, YIPF4, GOLGB1, GRINA, BORCS6, PCIF1, STKLD1, SYAP1, NHSL1, FMO5, PPP4R1, UTP15, TMPRSS13, SUPT4H1, PJVK, USP5, ZNF670-ZNF695, TAF7, TAF1,
SELL, JAK2, GFER, RBM11, ZDHHC21, TLCD3A, RCBTB2, PIK3AP1, VDAC2, C11orf97, SRGAP3, C1GALT1, TMEM117, KLK13, LRRC40, MAPK1, ARMCX6, LCK, CDK11A, CSPG5, SLA, RPL7, AKTIP, MMP24OS, BBS9,
GLA, UTP23, CDK19, RGS14, YWHAB, TANK, EGLN3, NECAB2, GTPBP8, SERPINI1, FAM218A, SYNC, HGH1, MIB2, OR6B2, FAM149B1, SNRPE, PRPF39, AFG1L, TPK1, ARHGAP12, CITED2, MSRB1, RPS6KA2, PABIR3,
ZDHHC5, DCAKD, ALG11, MFF, C1D, IRF3, PAFAH2, ZNF480, RELT, EHBP1L1, DNMT3B, TRIT1, USP25, RNF123, SPDYC, FGD6, BBIP1, TMEM198, RRP15, ABCC4, HSD17B8, AJAP1, ZKSCAN5, RANBP10, SPRYD7,
SNRPB2, LSM7, NUP214, ZNF783, KHDRBS3, RMDN3, MPHOSPH9, COA8, FBXW9, UBFD1, FAF1, CFAP36, FBXO34, VPS33A, SLC25A19, SLC25A22, LRRFIP2, HDAC8, DPP7, CASP7, PHKA1, MAPK9, BAIAP3, PTPRZ1, ANO9,
BMPR2, WDR17, SMIM10L2A, LAPTM4A, TEX261, XTBD1, TSC22D1, CEP78, EXOC8, GLRA2, NOP9, AGPAT3, DIAPH1, GNB3, KL, CELA2A, ZNF552, BAMBI, TAF4B, BLTP1, SMCO2, BCLAF1, PAK6, ST6GALNAC2, DUSP12,
UBTF, RBM34, ZNF404, SGMS1, SUMF1, WDR31, IFT74, PNPLA1, PARS2, RNGTT, GTF2F2, ADNP2, IGLL5, BCKDK, PIK3CG, TRIR, LDHB, OVCA2, GREM2, DTD1, TTLL7, YWHAZ, GAL3ST4, CD53, USP19,
PLGRKT, VPS4B, NLRP14, ZNF521, ZNF814, ZNF821, NUCB1, SLC35D2, GRAMD2A, RBBP4, PHF21A, SUSD1, ZGPAT, SAE1, SEL1L, MTCH1, MAP3K7CL, KDELR1, ATP5F1D, MAN2A1, MEGF10, RPS25, TRAK1, HELZ, NECTIN2,
MGAT1, FADS1, BAK1, BCL2L2, ERBIN, KDM6B, IARS1, ZNF326, NRN1L, C22orf46P, EP400P1, URGCP-MRPS24, ATG3, ESRRA, SF3A2, RPS26, TNFRSF9, RGS8, MCFD2, THUMPD3, PARP12, GOLPH3, HAVCR2, FBXL20, RTN2,
DSG2, CDC7, STOX1, GRIK4, ANGPTL8, C17orf75, HIPK1, RPL13A, ZNF530, RBM20, AK6, SIRAL1, SURF2, SNORC, ALDOC, NRBF2, VPS9D1, CP, BEND6, DIMT1, TIMM23, ASH1L, IGSF11, TRAP1, RUVBL1,
TMEM79, HTATSF1, NIBAN3, PPP2R5E, ZSCAN16, BLOC1S2, ZNF7, ORC6, DNTTIP1, MIDEAS, AZIN2, PAWR, PIGN, GPR176, TSNAXIP1, WDR7, AMIGO1, ATP8A1, NUP153, ROPN1L, TGFBRAP1, FJX1, RAB10, CHAMP1, ZNF398,
ZNF239, LRRC63, EGLN2, ZNF350, FLT1, DLD, CWC27, MAGEH1, TMEM200B, HMOX2, NDUFS2, DEPDC1B, PKP2, ORAI2, NBPF1, TNFRSF10C, DENND2A, ASB6, ZFTRAF1, ARVCF, UGGT2, DNAJC2, LARS1, WDR55, THAP8,
ZNF74, MOBP, BBS1, TRIP13, MOCS2, ZNF430, H2AC6, TFEB, PAIP1, ACACA, ZNF286A, SEMA3D, ENDOG, CCNB2, TRIM6-TRIM34, POLE2, ERLN, ANLN, CAMTA2, ASB3, DTNBP1, SMPD3, AP5Z1, SLC17A9, NR1H2,
PRKAR1A, ARAP3, AP4S1, PTPMT1, TM7SF2, PLEKHA4, AKR7A2, C8orf76, TRAJ33, CERS6, SENP2, MND1, CELSR2, MYO15B, ETFA, IL7, ALCAM, SMIM8, EEF1AKMT4, BMAL2, TEX48, RPS17, ITGB1, EXOSC3, INSIG2,
PABIR2, ATP5PF, HNRNPD, HCN2, PARP3, USP15, TRAJ53, SMYD4, RTL8C, SLC10A3, ERO1B, CRK, MPHOSPH8, TOR4A, SFTPB, KIF22, TRIM46, DHX33, TOP2B, ZMAT2, ZFP36, EVPLL, MRTO4, DNAJB6, PCSK4,
DIP2A, CNNM3, IGDCC4, EIF2S2, ARL15, CDK12, CSRNP1, SLC35E1, ZNF251, SCYGR5, PIP5K1C, LYST, PPP1R12B, GALNT7, RPS9, HAMP, RALGAPB, FUBP3, PCDH1, PAK4, FANCB, AGPAT4, ASB8, LPCAT4, VSTM2L,
NEK2, ARL6IP4, TMED1, FXYD7, DYNLT4, MTFP1, DDX10, RSL1D1, ARHGAP24, PPCDC, SLC35H1, RAET1E, CAVIN1, RBL2, LGALS9, AJM1, CD22, CDKN2D, CCDC179, ZC3H11A, TRADD, ATP13A1, PPIF, TMEM156, H1-5,
CDK5RAP1, TEX15, SLC20A2, DHRS7, HPCAL1, EPN1, VCF2, ZNF280D, ESYT3, THAP5, ZNF546, DNAJC13, TBCA, SCRN3, TMEM168, WDR87, SEC62, DNAAF10, RAP1GAP, PRDX2, ACTR3C, EIF4ENIF1, GTF2H5, COPS7B, LAP3,
PRKAR2B, DOHH, C12orf57, FUNDC1, LOC645967, FAM3A, TFB2M, TRPC4AP, ZC3H12C, ZBTB7A, RMND1, DUOX1, NR2F1, SLC25A14, GFM1, CDK7, CDC20, DDX27, TRMT10A, SELENOW, TTC1, COA6, LMLN, HOOK1, MSRB2,
CYB5D2, NOL4, ZFTA, ZSWIM3, GPR84, ARMC10, CTR9, SLC25A53, FCHSD1, SDK2, BORCS8, HDAC9, SATL1, ADRB1, EIF4E2, MBTD1, DUT, C15orf62, PDXDC1, UTP18, KXD1, CLSTN1, IFNG, CYGB, VTA1,
SKA1, RAB8A, DHX16, TRMT61B, RFC4, ARID4B, USP16, EPB41, APH1A, UBE2I, CALR3, ZNRF1, SLC2A5, KLHL5, PSMF1, CASKIN2, IGHJ5, ZC2HC1C, MMP17, SRP68, DNMT3A, TERF1, PPM1E, RELCH, SAP30BP,
ZCCHC10, NOD1, CHRD, COX4I1, MRPL46, PSAT1, VPS54, PCID2, TIGD4, S100A14, EPB41L2, PDE7B, LOC440313, PRRT4, SPINT2, NDUFC1, PSIP1, ZNF696, KDM5A, TBCEL, TXK, MARVELD2, NPHS1, DYNC1LI2, KAT5,
ZMPSTE24, HLA-DRB5, ZNF44, RXRA, RRM1, DNAJC21, WSB1, ZNF750, GMEB1, KCTD10, PRDM15, MAP3K11, FOXN2, GNB1, NOL4L, ZNF619, NXT1, FBXL19, ZC3H12D, SARNP, PGPEP1, ANKRD50, LETM2, FBLN1, IGLV7-43,
ACVR1B, RHCE, HSF2, TEP1, CTSB, SIGLEC6, PHF20L1, MIS18BP1, AASS, GNB5, MTRES1, STAG1, NCAPD3, RNF25, RAB5C, BBS10, RPS5, SMIM36, TLR6, FPGS, ODF1, DRG2, IMMP1L, PLPPR4, RNF141,
SCN2A, DECR2, DUSP18, POLD4, FSCN1, RPL17, WASHC5, USP39, ACAT1, CNTNAP2, ATG2B, FGL2, CRACDL, ZW10, NAGK, OSBPL8, TFDP2, PLEKHA8, MC1R, KCTD21, PIH1D1, HIBCH, SEC16A, RBKS, MED20,
MTA3, P4HTM, CHRNG, PALLD, FZD4, TIMMDC1, CCNF, NDC1, TRAPPC2B, RPS20, GIMD1, SNX2, TAF12, OCIAD2, PRDX6, PGRMC1, MRAP2, CEP20, SH3BGR, ENTPD4, KDELR2, RPL37, SAMD4A, SNRPA, ANKRD9,
TMEM263, PALD1, RBSN, DDIT4, NRXN2, ZZZ3, CNOT10, TTC4, RCOR2, PATZ1, NBPF11, HOXC8, HNRNPA0, ZNF16, NLRP8, H3C1, TRDV3, FBXL6, PODN, KRTAP10-3, TMEM128, WBP2NL, SLX4IP, STAMBP, PIDD1,
PHOSPHO1, NPFF, AKIRIN2, TRMT5, SSX2IP, MYO10, ARC, DKK4, NLRC3, ATP6V1F, RPAP2, POGLUT3, DNAH14, GPKOW, YAE1, ZNF324, INVS, EMB, NYX, EPHA10, CAPN3, C5orf34, ATP6V1H, IL16, BUB3,
KCTD20, SELENOI, CREB3L2, LTN1, GLUD1, DERL1, EMSY, POU2F1, MAJIN, OR4S1, FOXP4, PRICKLE4, HNRNPAB, ZMYM6, CARD19, RBM25, TMEM91, SF1, CHFR, WDFY4, PISD, EEIG2, EIF5A, MPRIP, MAN1C1,
TRA2B, MAP2K5, YAF2, CARS1, RPS27, ZFYVE27, YWHAQ, IRF5, TP53, ADAMTS17, FGF9, POMT1, ZNF410, PPP1R16B, DECR1, GCNT4, ACAP3, ZMYM1, MBD1, GGCT, TOPAZ1, NELFA, HESX1, TSC22D2, TG,
BPHL, VEZT, KIR3DX1, NPIPB2, DMXL1, CDHR1, SPG11, ZNF700, INAFM2, INSYN1, THEM6, F5, WDR47, NMUR1, ANKRD1, CLNS1A, MCCD1, CASP3, FAM222A, DBR1, VCPIP1, LACTB, PTK7, LRRC3C, SPATA6L,
GSE1, OCSTAMP, TBC1D2, GAS2, APPL2, IFNLR1, PTDSS1, PRR14, NET1, KLHL33, ITM2B, NQO1, RNF32, RGS5, FAM193B, COMMD4, BTN2A2, CASP12, ISM2, MYCL, RABL3, FYB2, REXO5, CAB39, UBALD1,
CHMP7, FBXO21, CASS4, CDC42, GALT, NCAPD2, COG3, CCDC28B, ATP1A3, RPA2, OSGIN1, TRIM2, SNRK, BLVRB, HSPB1, NONO, SSNA1, EPRS1, KPNA3, KCNA4, CIT, AKAP10, IFT54, ZNF35, IPO11,
MCTP2, PTGES, MACO1, C17orf100, FAM53A, WASHC2C, LGMN, NUMA1, DUSP10, DSTN, FBXO17, UTP6, CACHD1, ZNF71, PRRT1, CYP39A1, CLDN3, SUPT3H, ZNF579, WRNIP1, PIK3CA, HEXB, UCP2, ZNF836, BAZ2B,
BCAS2, PLEKHG7, DNAJB14, HBM, FMNL2, DPM1, KAT2A, ARHGAP40, MBOAT1, PKHD1, GMPPA, TIGD2, RC3H2, PITPNM1, MMP7, SLC35B1, PRADC1, VAMP4, PROP1, ARHGEF18, GNPTAB, CFAP276, GDI1, PRKACB, AMPD3,
SRP14, FBXO31, NCAPH, NUP85, H2BC18, DCDC2C, R3HDM1, KIAA1586, BRK1, COL9A3, DLX3, DCTD, NR6A1, DEK, HSPA6, ING3, ZBED6, ZMYM2, PI16, C21orf58, CSTF1, ZNF500, SPI1, SACK1E, SMARCA5,
SGO2, IMPDH1, GSTM1, RNF150, DUXA, EARS2, ANKRD10, EXD3, FXR2, APPBP2, TYW1, BRAT1, ACER2, IDH2, RBM5, ST20, ZNF687, LUC7L, FRA10AC1, SNED1, IFNGR2, BCAN, CCN1, FAM227B, DNAL1,
EML2, CACUL1, CEPT1, FLT3LG, HYPK, NMBR, FAM120C, CEP350, SERPINE2, TCFL5, PHF7, RGS19, ZNF554, IL12B, CRLF2, SIRT3, ZNF606, EEF1A1, ZNF429, CAMKV, ACOT4, DNAJC16, GABRA6, CATSPERG, E2F8,
EXOC6B, MROH6, MICU3, ZNF57, ARHGAP30, RBM3, ZC3H10, ZCCHC9, CHMP3, PTGR2, DNAJB2, GLIPR1, C5orf15, ABHD17A, DHRS13, PLEKHG3, C4orf46, UBE2QL1, OVOL3, PIGT, WDR74, LIMD1, MICOS10, IL7R, TLE4,
TRMT10B, CENPS, MTRFR, NIPSNAP3A, HDAC6, TNPO2, COX10, STEAP3, PIK3C2A, TSPAN10, ATP7A, TRIM4, NRIP1, TYW2, GABRB1, ATL2, AP1M1, ZFP2, ZNF674, TMEM135, YLPM1, TCEANC2, LYG2, COX5B, MYRF,
CYB561, EHD3, ASB7, POC1A, EPHX1, MRPS11, SLA2, TFDP1, GSK3A, ABCC1, IDUA, SPRY2, MDM2, H2BC26, DPH1, CDKL2, FADS3, PLK4, HNRNPK, DPP4, PLEKHO2, FBXO45, AMN1, SETD9, ADAMTSL5,
CDC42EP3, ZEB1, SMIM26, RP9, WWP1, MYT1, PCGF5, SPAG8, PFDN4, SKP1, SPACA6, LIMK1, TUT4, NEXN, FAM133B, SSU72, TAF11, NOTCH4, ST3GAL1, CAPN13, TZMP1, PNPT1, EEA1, H2AZ2, TRBJ2-7,
PFN4, RPL21, DLG4, TXNRD3, GZMM, KCTD14, SERTAD2, DNAI7, HECA, ABLIM2, C16orf89, KIAA0040, TMPPE, TFG, GPATCH3, PI4KA, LINS1, ESYT1, MPP2, PPP1R12A, H2BC15, ZBP1, ZBTB37, C9orf153, LIN52,
HMGN3, NXPE4, COXFA4L2, CTF1, MKS1, CPPED1, TM9SF2, AOPEP, RAD52, NDRG4, ERLEC1, CASC3, GPRC5B, EHD1, THAP7, SERPINH1, IVD, MSL2, ATF2, BRD3, LYRM9, ADA2, TRMT2A, CLSTN2, PTPN2,
ZFP3, DHFR, HMGXB4, ZKSCAN1, TRIAP1, PBK, SP2, SLC38A2, AHI1, ABHD5, HDAC4, KCNMB3, SMARCAL1, ATP2A1, TPD52L3, ADCY3, PEX6, DDX41, VMA21, RPA1, DUS1L, HOXD4, TASL, PLA2G4C, CD1D,
MAPK10, CD72, IGHV3-48, ZNF761, GPBP1L1, USE1, GIMAP1, SLC12A7, TLNRD1, CD244, CSHL1, C19orf53, TMEM38A, APOBEC3H, ZNF143, CELF6, GJB6, SCAMP1, CXCL12, SNX19, ATXN7L1, ZNF106, LRRC43, ZBTB41, TMCC2,
TFDP3, AGER, TRIM31, ZNF621, ARFRP1, ZNF512, ELFN2, S100A1, NDUFA13, ZMYND10, NLE1, IFITM10, UGT8, MROH8, SLC25A11, LRRC36, CWC25, YIPF3, RABIF, NSUN5, ZNF593, STX7, PSMC3IP, MYO18A, DNAJC25,
ARAP2, PARD6A, TAP1, CEP57, FOXM1, DEFB118, FASN, MRPS12, CHD4, MRPL45, SUMO2, PLPP5, CHST6, TMEM160, TSC1, TOMM22, CPEB2, METAP1, SPAG9, GALC, STX5, GPR141, SPRED2, KLHL32, SNAPC5,
BTF3L4, CYTH2, ABCF2, NXPE2, MIR9-1HG, TMEM106B, USP18, TMEM106A, HK3, TCTA, SHOC2, PRIM1, ZNF703, CCR1, EPHB3, DZIP3, STAU1, ACBD7, EFHD2, EEFSEC, UBE2W, STOM, ARL3, FBXO7, TRAV38-2DV8,
USP42, FYCO1, PYCR2, FXYD4, GOLM2, NCKIPSD, CDKL3, MRPL52, LEPROT, DYRK3, NEU3, KDM2B, ZBTB24, HAGH, DDX6, MATCAP2, ZNF76, UBE2A, ZNHIT1, CCNT2, TMEM208, CLCN4, ZFP28, TRAM2, RTL8A,
WDR93, GAK, ERC2, OSTF1, BTBD8, RPS6KA1, EIF1AD, OR2F2, SNX1, RCC1, SELENOO, CCDC97, BDH2, UBE2J1, PRMT7, PROS1, NIBAN1, SMDT1, DHCR7, SGSM3, ITGB1BP1, GPHN, FZD2, MAZ, CLDN1,
WFDC8, WFDC1, ZNF69, UBE2H, TTYH3, MAN2A2, HDHD2, INCA1, PAN2, ZNF224, DRAM1, VCP, UGP2, CPSF4, ATP6V1D, ZNF79, MARCHF7, USP35, LRRC47, NCBP2L, RHOB, PSMD1, WASL, HNRNPM, MAB21L1,
TUSC2, KIF6, TMEM62, CIRSR, CCNA2, NAP1L1, ADORA2B, SMIM1, NUP210L, SPMIP11, KIAA1328, TNFRSF8, CLIP4, NUP54, TXN2, YRDC, DRAP1, WDR76, GID8, FMC1, YBX3, CELF2, KRTAP11-1, EFNA5, GAPVD1,
EIF2B2, TPX2, POLR1F, P2RX5, ATP6V0E2, ZC3H3, HNRNPU, JTB, SERTM2, PWP1, GTF2F1, NLGN2, SUPT7L, NKAIN1, LRRC74B, RERE, BANF1, GMPS, PRSS27, PGD, CARD9, ATXN3, CIMAP3, NFATC3, SLC27A5,
CLEC4A, BLVRA, ARPC1B, VWA1, KLF5, UBALD2, ADAD1, GAL3ST1, HSD17B6, SPTB, ABCG4, ATP6AP2, STRADB, KCNIP2, MIPEP, AGK, PTCD3, FLII, LZTS2, ABHD14B, PPP1R12C, RIIAD1, LNPK, NEIL3, MAD2L1BP,
GLIS2, ZNF346, IGHV3-23, POFUT4, IL15RA, KTI12, TRMT10C, SCLT1, FXYD5, SDHAF1, EXPH5, LDAF1, ABHD13, RRP7A, RNF20, TRPM2, PSD, RNFT1, UBE2T, APBB3, IL21R, PRR25, ARHGAP42, CSTF3, CLPTM1L,
TTBK2, CMC2, ANKRD39, KAT14, ENTR1, ZNF33B, SMAD4, ARRB2, NDUFAF6, FBXO22, RASSF5, ASB13, IDNK, EIF5A2, ATG14, FTH1, AP1G1, CGREF1, H2AJ, SEC23B, POFUT2, CNIH3, BBS2, PDZD9, NFE2L3,
HYLS1, TACC3, TMEM250, LDHC, DNAH17, ERCC8, ZNF365, TMEM237, RAB1A, HHLA1, PFDN5, GLT8D2, KRAS, LANCL2, RPS6KB2, NOL9, PCDHGA12, NXPE3, RBP5, BIVM-ERCC5, TAF4, ZNF692, KLF3, SERPINB1, ANKRD53,
ORMDL2, GMFG, ALKBH1, NDUFS4, AHCY, MCAT, PHETA1, NFIB, PRRG2, CSTB, CDK3, APOBEC3C, SLC14A2, IL17RD, STIMATE, POMT2, MAP2K4, TSLIG3B, RGS12, SHARPIN, C9orf72, TOP1, SRRD, ATXN1L, MRPL57,
PCM1, SAMTOR, DNAJB4, ZNF48, CDKL5, MED21, SLC33A2, AP5S1, RBM7, TMEM140, TXNIP, SRFBP1, GRK2, UBE2D4, GCH1, RPS23, PDE7A, TDRKH, PSMD8, ALS2, ABHD1, H2BC12, NKAPL, ZNF862, SEMA4B,
TBC1D13, HES4, WIZ, GNA12, PSME4, CNNM4, SLC37A3, TEDC1, RMC1, ACBD5, TNFRSF14, STN1, TRBJ2-2P, DRC8, MALT1, PLAA, MBNL1, PDK2, ATP11A, TP53BP1, PKIB, MYMX, ASTE1, ENTPD5, IL1RAP,
LGR6, GOLGA8B, NCOA4, LRRN2, MOB3B, CUL7, DUSP3, SACS, ZNF487, IL19, TTC39A, VMA22, NDFIP1, KIF2C, KLLN, HINT1, SF3B2, CCDC149, TMEM115, RLF, ATP9A, RIPOR2, DHPS, ZNF699, ARID4A,
BCAP29, TFIP11, KRTAP6-1, RPL10A, IGLC2, TK1, NUP43, MS4A2, C10orf143, MOCOS, SLC25A36, BBC3, QTGAL, HSPA1B, CHAF1A, KMT5A, NFYC, RBM39, ADAMTS6, ASB1, TRIO, RPP30, STAU2, KRIT1, MRLN,
MFSD11, GTF2H1, BCAT1, OTUD6B, HSPE1-MOB4, MKNK1, AK3, PCBD1, ZNF225, ARL2-SNX15, B3GALT6, SLC38A6, PDCD6IP, TRAJ49, FAM114A2, ADAT2, KAZALD1, EIF3H, PRICKLE1, SIAH1, HAUS3, WARS1, DISP3, CRTC1, ACAT2,
CYSRT1, GOSR1, SNRNP27, IFI27L2, RPL30, TMEM39A, RAB3IL1, MDN1, ACTR1A, BOP1, PIAS1, RBM15, GTF2E1, MAP6D1, COCH, ABCF3, ABL2, NXN, TIPIN, SLC9A9, PRDX1, TMEM65, APOM, TBC1D4, PCYOX1L,
STPG2, SETD3, SUPT5H, ADHFE1, PLCG1, WWOX, DDX42, PTPRH, CALM3, AP3B2, GABARAP, GPAA1, BCR, YBX1, CYB5D1, PSME2, TMC4, HDHD5, VILL, MRPL15, UPF3B, DDX47, SNRNP35, DOCK4, HOXA3,
RANBP9, ODF2, CAPN15, SLC68A1, SYTL1, MYL6B, TMEM14A, RAD21, BCAS3, MGMT, AGO4, RNF4, ZNF8, TTC31, ANKRD18A, H2BC11, KLHDC10, UBR5, CCSER1, DTD2, DNAH7, PHF12, ATRX, JADE2, NAXE,
SFT2D3, RERG, TRAIP, TRUB1, TBPL2, C1orf52, KICS2, U2AF2, ZNF625, RFX2, ABLIM1, SLC25A38, ALDH1L2, LRP4, HOMER1, CAB39L, SREK1IP1, PTPRU, SMC3, SFTA2, PARK7, COX16, ITGAD, KLHL18, GNAL,
CCDC191, IGFL4, NME9, ZNF768, HLA-F, HBZ, SMIM22, GCLM, IDH3A, ARAF, UBXN7, TRIM29, DPYSL2, SVIL, MME, ACAA2, ATG7, HK2, ZNF280C, TRAV3, SNN, C19orf47, CNIH4, TMEFF1, UFSP1,
DOCK2, CDC5L, PLCB1, CR1L, RNASE10, TMEM70, CCRL2, CEND1, DGKQ, SH3GLB1, TBC1D22A, HMOX1, LPCAT1, DLX1, S100A11, SPTY2D1, SKP2, KLHL42, OGFOD3, PAH, ZBTB26, RGMB, ARHGAP21, NEK4, OXT,
SEMA4C, KDM1A, NFKB1, ZSWIM5, SLC23A1, FARSB, NDE1, INTS4, KRTAP10-7, DLG5, FSD1L, INPP5D, MBNL2, ZFHX2, PDCD4, COX7C, DRC1, PILRA, SDHB, ATF7IP2, SDS, HMGA1, EXO5, ZUP1, MID1IP1,
CHCHD2, ZNF638, WDR54, TAF9B, FAM237A, ZNF597, SMC4, C8orf58, CIP2A, CDIN1, GSDMD, CYB5A, GGT6, NCF2, SCYL2, RCOR1, IKZF3, RPS21, IGLV3-19, STIP1, PPP1R13L, SEMA4G, VSNL1, MRPS18A, GLRA3,
PIK3R1, PROKR1, MAP4K5, DSCAML1, KIF20A, GADD45A, BCL2L1, IGHV1-2, MCM3, CYLD, ST6GALNAC4, PRDX5, CEBPD, SLC16A13, CABP7, ISG20L2, AK5, LCA5, ERCC2, PHACTR4, PRMT3, TRIM28, CRELD2, UTP25, B3GNT4,
AFG3L2, TTC21B, NAA16, NDRG3, MFAP1, CD300A, HPRT1, ACYP2, MIEF2, INTS13, CHMP2B, PRKCQ, RAPGEF5, GPX1, GPD1L, ERP44, LIMS1, ACTR3B, HPDL, CDH24, KGD4, RRAGA, PDPK1, MBIP, GIPC2,
BATF, AFTPH, AGPS, UBE2F-SCLY, KLHDC9, PLPBP, SIRT6, COA7, CEP70, ATRAID, ELP5, ZBTB8A, ARL2BP, ZDHHC7, ANKRD42, ZFYVE21, SHISA8, PECAM1, FBXO46, TBX21, GPR156, SHISA3, OSCP1, SPTLC1, GCSH,
SGCZ, ZSCAN18, MCUB, LRRC27, DIDO1, IL12A, LMO3, CHMP1A, CTNNA1, BCAR1, SPCS1, ROMO1, ERCC6L2, TXNDC16, BOLA3, NATD1, KIAA0232, MYSM1, CDK2, SLC25A46, PAGR1, TNFRSF21, HYAL3, SARS1, SRPK1,
PLRG1, GLI1, NAGA, AKAP8L, ERMN, UBAC2, EXTL2, KIF21A, TEN1, MORF4L2, ARHGEF7, TTPAL, UBQLN2, LMAN1, RASL11B, ARL14EP, MTMR12, HNF4G, SLC39A7, GALNT6, SFTPC, IRF7, ARGLU1, ACOT6, HS3ST3B1,
CAPZA1, SDR9C7, CDIPT, TMEM11, ACSS1, TMBIM6, DIPK2A, ZNF317, LYSET, TMEM234, RCC1L, SERPINB7, GCLC, IGSF21, STYXL1, ARPC5, CCNH, SLCO5A1, SOCS1, MRI1, PNMA1, MSH3, ZNF568, PRDM10, SAC3D1,
PANK4, TLR5, AVPI1, C1QL2, RSL24D1, HOXC6, SLC25A20, USP34, SIN3A, RNF167, B4GALT1, POLR2M, GK, ANKK1, TRAJ43, MLEC, AKT2, TUT7, RPL13, KRTAP27-1, IVNS1ABP, CDKAL1, CCDC47, GIPC1, PUSL1,
HECTD2, PA2G4, KAT2B, SPRYD4, PLEKHA7, ADARB2, SAMD8, SPPL3, CCDC15, LINC02898, DGLUCY, TSLIG2, NAT10, FLVCR1, GSTO1, NANP, TBC1D19, TRA, ITGA3, KCTD16, DOCK9, EEF1AKMT1, DPYSL3, YIF1A, CDC42BPB,
IRF2, SERGEF, H2BC14, ZNF321P, PUS10, ZNF799, NUDT4B, VPS4A, PSMB4, SPTLC2, POLR2D, APRT, GINM1, SCN9A, EPHA3, ZNF556, TGOLN2, NRXN3, FSCN2, RAPGEF3, PLCXD2, SPACDR, SLC35B2, PFKP, NUDC,
CAND1, BCO1, ZNF787, PARP9, SUN2, FBXW2, TPST1, GGA1, AZIN1, ZNF10, GIMAP8, HARBI1, PSMB3, PRM3, JUNB, YME1L1, HSF2BP, PRPSAP1, VEZF1, NECAP2, SLC35B3, TUBGCP4, PCNA, DCTN3, DHX40,
DESI1, IGHA1, MNS1, APOBEC4, STX3, TDRD12, ASRGL1, FBXO28, SLC15A3, RETSAT, AP5M1, ITPR3, BSDC1, CAV1, MMP15, H1-1, GATAD1, OAS2, TIGD6, ATF4, GLMP, SNX9, GPR137C, ZNF304, HFM1,
TCIRG1, NPRL3, RB1, PHACTR2, SLC25A28, MYBPC2, TMPRSS3, CLIP2, NELFB, ATP1B1, CDCA7, BICD1, ERI3, NPEPL1, ZWILCH, RPL3, PHF14, C20orf204, TRIM34, B3GNT7, TTLL6, FRYL, ZNF382, CFAP73, SETD1A,
SORBS3, EOGT, ALG10, NKAIN2, TKFC, ALG13, ZNF468, RPRD2, CUL5, THOC3, TMEM26, MEIKIN, ATAD3A, CNOT9, NUP205, CHPF, TMEM45A, RCOR3, GYPC, CHN1, ASXL2, ALOX5AP, HDIP1, SERINC2, REXO4,
NDEL1, SPATA2L, MAD2L2, PHLDB1, METRNL, REEP5, JPH2, CLECL1, MDH1B, INSL6, ACTR2, ABCB6, ZSCAN9, QRICH2, TMEM179B, SIRPB2, NDUFAF2, MED7, ATP5MJ, ZNF541, PCF11, MAT2A, CADM1, VEGFA, CFAP210,
PLEKHH2, MTA2, MRO, TNFRSF1B, NFKBIE, CES4A, SBNO1, TSPYL4, OPN5, TLR1, TDRD7, POT1, SAP18, TNFRSF17, TTC19, CIART, FAM78A, RPS27L, LAS1L, CIDEB, TMEM42, SP100, CA11, YPEL5, EXOC5,
CCDC7, RHBDL1, RAI14, UBE2M, TRIM27, SLC25A6, MYO1A, ZNHIT3, CD151, TBX10, ISOC2, C8G, ZNF580, DOLK, RETREG3, ANKRD36B, KCNAB1, ZNF707, MYO1E, POU2AF1, DCBLD2, NBPF3, TBC1D24, HPS5, CLP1,
PCGF2, AIFM3, PDZD2, KCNA6, NOB1, PTP4A2, LCORL, ZNF274, HSD17B1, AGTPBP1, ZCCHC12, OSGIN2, ATP2A2, EPS15, MAST3, TTC29, CREM, LRP1, ACER1, PIP5KL1, CIRBP, REM1, ULBP1, TTF2, WDR45,
LMF1, GPR180, WNK1, AKAP11, SPTBN4, LGALS3BP, DPM3, GH2, EXOC2, MX1, PPP2CB, SH2D6, TYMP, COMMD9, EID1, FHL5, TMOD3, ACVR1, RAD51C, USP38, PLAGL1, LHX4, HENMT1, TDP1, SFN,
NUDCD2, TNFSF9, KYNU, ACP5, SHC1, EIF6, ZNF268, RASGRP4, CHRNA5, LMNTD1, ANK2, CFAP100, DCTN5, ARID5B, SKA3, CEBPZ, SPRY1, AP3D1, CPSF1, NASP, TRIM60, SLC1A3, DAGLA, IGSF6, CKLF,
GPR183, DDX21, MTA1, DDI2, ZNF189, KCTD5, RAB5B, ID1, FN3K, SLFN13, OPN3, FOXK2, DCK, CAMKMT, WWTR1, PRUNE1, RAB6A, ZNF133, NUDT6, CAMK2D, EPHA7, DDX31, CFLAR, HIP1, JARID2,
IDH1, BLM, ZCWPW2, ZNF277, RPS11, STK17A, TOR3A, TRIM59, ZYG11B, SNRNP200, PTCH1, ABL1, C6orf62, UFM1, NFXL1, XYLT2, VANGL2, BTG1, RAB33A, RPL22, RRP9, ZFR2, TNRC6C, TAFA3, PRKAG1,
KCNC4, FLNA, PLXNB3, NDUFA7, HSD17B12, CDCA4, LMO7, MRPS23, SACK1A, PPWD1, HOXA1, IGLV11-55, BPTF, OSBPL7, FAM117B, GPM6A, SPICE1, YTHDF3, KPLCE, INSIG1, MRGPRX2, STOML1, NRBP1, ZNF771, DDX56,
MEF2C, TOPBP1, CCDC134, CCDC6, AFF3, WBP1L, TRIM25, CA9, DEFA5, AIMP1, CBX5, WASHC4, TGM2, ARHGAP10, TAPBPL, IL13, TAOK2, TSC22D3, RHPN1, UCN, SPTBN5, GLOD4, TWNK, RUFY1, TNS4,
TLCD4, RHOH, PLXDC1, TCF19, TSR2, HDAC2, ZNF671, IL5, BCL6B, CPNE1, LARP6, FAH, PINLYP, CYP2J2, CDK5, TCEANC, ZNF148, PDE3B, PHKB, ARL4D, ANKS3, PRXL2C, FGF18, N4BP2, CD300LG,
NAPG, APELA, ANKMY1, GPR37, RGS9, PNISR, CCDC170, DNAJC14, IRAG2, COQ3, SDCBP, ZMYM5, GMFB, STXBP1, NDUFA11, S100PBP, DRAM2, FBXO47, CUEDC1, ZNF502, HEATR5A, DHDDS, ETV6, MDH1, ACHE

Transcription factor: POU2F2 (POU class 2 homeobox 2)
